# Human T-lymphotropic virus 4 protease (gene: pro)

Organism: Homo sapiens
Source: Enrichr library Virus-Host PPI P-HIPSTer 2020
Set type: human proteins that interact, or are predicted to interact, with a virus or viral protein
Resource: http://phipster.org/

Genes (47):
- YWHAQ (tyrosine 3-monooxygenase/tryptophan 5-monooxygenase activation protein theta)
- EP300 (EP300 lysine acetyltransferase)
- ERVK-19 (endogenous retrovirus group K member 19, envelope)
- SUMO2 (small ubiquitin like modifier 2)
- MMS19 (MMS19 cytosolic iron-sulfur assembly component)
- PLS3 (plastin 3)
- STAT3 (signal transducer and activator of transcription 3)
- SRC (SRC proto-oncogene, non-receptor tyrosine kinase)
- EGFR (epidermal growth factor receptor)
- ERVK-21 (endogenous retrovirus group K member 21, envelope)
- CTNNB1 (catenin beta 1)
- AHCY (adenosylhomocysteinase)
- YWHAZ (tyrosine 3-monooxygenase/tryptophan 5-monooxygenase activation protein zeta)
- ASPRV1 (aspartic peptidase retroviral like 1)
- YWHAH (tyrosine 3-monooxygenase/tryptophan 5-monooxygenase activation protein eta)
- ERVK-8 (endogenous retrovirus group K member 8, envelope)
- SFN (stratifin)
- VCAM1 (vascular cell adhesion molecule 1)
- HERV-K104
- APP (amyloid beta precursor protein)
- ERVK-25 (endogenous retrovirus group K member 25)
- CSNK2A1 (casein kinase 2 alpha 1)
- SMAD3 (SMAD family member 3)
- ERVK-9 (endogenous retrovirus group K member 9)
- YWHAG (tyrosine 3-monooxygenase/tryptophan 5-monooxygenase activation protein gamma)
- HERVK_113
- YWHAE (tyrosine 3-monooxygenase/tryptophan 5-monooxygenase activation protein epsilon)
- VCP (valosin containing protein)
- HSP90AB1 (heat shock protein 90 alpha family class B member 1)
- EPRS1 (glutamyl-prolyl-tRNA synthetase 1)
- CBX5 (chromobox 5)
- SQSTM1 (sequestosome 1)
- SUMO1 (small ubiquitin like modifier 1)
- GSK3B (glycogen synthase kinase 3 beta)
- GRB2 (growth factor receptor bound protein 2)
- BRCA1 (BRCA1 DNA repair associated)
- YWHAB (tyrosine 3-monooxygenase/tryptophan 5-monooxygenase activation protein beta)
- PFAS (phosphoribosylformylglycinamidine synthase)
- ILK (integrin linked kinase)
- ERVK-24 (endogenous retrovirus group K member 24)
- FN1 (fibronectin 1)
- STAT1 (signal transducer and activator of transcription 1)
- ERVK-6 (endogenous retrovirus group K member 6, envelope)
- ATM (ATM serine/threonine kinase)
- ERVK-7 (endogenous retrovirus group K member 7)
- ERVK-10 (endogenous retrovirus group K member 10)
- ERVK-18 (endogenous retrovirus group K member 18)
